Organism: Homo sapiens
Source: Probes & Drugs

Targets (7):
- GRIN1 (glutamate ionotropic receptor NMDA type subunit 1): biochemical pActivity 6.34
- GRIN2A (glutamate ionotropic receptor NMDA type subunit 2A): antagonist; biochemical pActivity 6.32; drug target
- GRIN2B (glutamate ionotropic receptor NMDA type subunit 2B): antagonist; biochemical pActivity 6.32; drug target
- GRIN2C (glutamate ionotropic receptor NMDA type subunit 2C): antagonist; biochemical pActivity 6.32; drug target
- GRIN2D (glutamate ionotropic receptor NMDA type subunit 2D): antagonist; biochemical pActivity 6.32; drug target
- GRIN3A (glutamate ionotropic receptor NMDA type subunit 3A): antagonist; biochemical pActivity 6.32; drug target
- GRIN3B (glutamate ionotropic receptor NMDA type subunit 3B): antagonist; biochemical pActivity 6.32; drug target

Compound: Perzinfotel
